Organism: Homo sapiens
Source: Gene Ontology annotations
Aspect: molecular function
Evidence codes: IDA direct assay

Genes annotated directly (1):
- EP300 (EP300 lysine acetyltransferase): enables, IDA (part of transcription initiation-coupled chromatin remodeling; part of positive regulation of transcription by RNA polymerase II) PMID:31645732

GO term: histone lactyltransferase (CoA-dependent) activity
Catalysis of the reaction: (L-lysyl-[histone] + lactoyl-CoA = CoA + H+ + N(6)-lactoyl-L-lysyl-[histone].
Identifier: GO:0120301
Synonyms: histone lactyltransferase (CoA dependent) activity; histone lactyltransferase activity (CoA dependent)
Parent terms: is a peptide lactyltransferase (CoA-dependent) activity; is a histone modifying activity
